HOPS complex
Bos taurus, Gene Ontology annotations

A multimeric protein complex that associates with the vacuolar membrane, late endosomal (multivesicular body) and lysosomal membranes. HOPS is a tethering complex involved in vesicle fusion.

Identifier: GO:0030897
Parent terms: is a membrane protein complex; is a vesicle tethering complex
Child terms with annotated genes: vacuolar HOPS complex (1)
Aspect: cellular component
Evidence codes: IBA biological aspect of ancestor; IEA electronic annotation; ISS sequence or structural similarity

Genes annotated directly (5):
- VPS11 (VPS11 core subunit of CORVET and HOPS complexes): part of, IBA; IEA
- VPS16 (VPS16 core subunit of CORVET and HOPS complexes): part of, IBA; IEA
- VPS33A (VPS33A core subunit of CORVET and HOPS complexes): part of, IEA
- VPS33B (VPS33B late endosome and lysosome associated): part of, ISS
- VPS41 (VPS41 subunit of HOPS complex): part of, IEA

Genes annotated directly: colocalizes with, IEA (4):
AKTIP HOOK1 HOOK2 STX17
